GO term: mitochondrial unfolded protein response
Species: Bos taurus
Database: Gene Ontology annotations
Description: The series of molecular signals generated as a consequence of the presence of unfolded proteins in the mitochondrial matrix; results in transcriptional upregulation of nuclear genes encoding mitochondrial stress proteins.
Identifier: GO:0034514
Synonyms: mtUPR
Parent terms: is a cellular response to unfolded protein
Aspect: biological process
Evidence codes: IBA biological aspect of ancestor; IEA electronic annotation

Genes annotated directly (2):
- ABCB10 (ATP binding cassette subfamily B member 10): involved in, IEA
- HSPD1 (heat shock protein family D (Hsp60) member 1): involved in, IBA
